# superficial stratum of m1B

Organism: Mus musculus
Source: Enrichr library Allen Brain Atlas
Set type: genes expressed above or below the brain average in a brain structure
Resource: http://www.brain-map.org/

Up-regulated or higher (301):
Abcc12 Acmsd Ahnak Akr1b1 Akr1b10 Aldh1a1 Aldh1l1 Aldh1l2 Alppl2 Angptl3 Angptl7 Ankrd34b Anxa1 Apba1 Arg1 Arsk Art4 Asf1a Asf1b Aspn Atg7 Atic Atp6v1g1 Awat2 Baiap2l1
Bcs1l Bend5 Bet1 Bnc2 Bnip2 Bpifb6 Btn2a2 C11ORF86 C6ORF211 Cadm2 Cadps2 Casr Cast Catsper3 Ccdc63 Ccdc83 Ccnb1 Cd200r1 Cd247 Cd320 Cd74 Cdc42ep5 Cdc6 Cdca7 Cfh
Cftr Chaf1b Chrdl1 Chrm5 Chrna1 Chrna3 Chrna4 Chrna5 Chrnb3 Chtf18 Clec4d Clrn3 Cmbl Cntnap4 Colec12 Cpxm2 Crebzf Cryba1 Crybb2 CSHL1 Cst11 Ctnna1 Ctps1 Cyb561d2 Cyp11a1
CYP2F1 Dbx1 Ddc Decr1 Dennd1b Dhrs7c Dlk1 Dntt Dppa4 Dppa5a Drd2 Eddm3b Efcab5 Emilin2 Emp3 En1 En2 Eno4 F2r Fabp5 Fam184a Fbln1 Fbxl4 Fcgrt Fchsd1
Fcrl5 Fgd6 Fgf3 Fgl2 Foxa1 Frmd4b Fscn3 Fzd2 G3bp1 Gabrp Galnt5 Gch1 Gfap Gfra1 Ghsr Gk2 Gltpd2 Gnb1l Golt1b Gpr55 Gpr65 Gsta3 Gucy2c Gys2 Hacl1
Haus6 Hck Hgd Hhat Hmgcs2 Htr6 Iapp Icam4 Ifitm3 Ifrd2 Igf2 Igsf10 Il13ra1 Il13ra2 Il2rg Il31ra Ino80c Iqcj Isl2 Itln1 Kank4 Kcnd3 Kcns3 KIAA0020 Kif18b
Klhl1 Klkb1 Krt14 Lair1 Lbh Ldhc Ldoc1 Letmd1 Lix1 LOC100129520 LOC102723903 LOC81691 Lrfn3 Lrrc3b Lrrc55 Lrrc69 Lsm5 Lss Lyzl4 Mageb16 Mageh1 Maoa Matn1 Mboat1 Mfsd6l
Mgp MMP23B Mpo Pip Muc20 Mustn1 Mylk Myoc Nek5 Nipsnap3a Nkain4 Nkg7 Ntf3 Ntn1 Ntsr1 Nudcd2 Nup42 Nupr1 Opn1mw Or4d5 Or4q3 Or51b6 Or5a1 P2rx3 P2ry10
Pabpc4l Pafah2 Palmd Parm1 Pax5 Pax7 Pbx3 Pbxip1 Ggt1 Pglyrp1 Phospho2 Pik3c2a Pla1a Plb1 Pld1 Plpp5 Pms1 Pnpla2 Pou2f3 Prdm9 Ptger2 Pxmp4 Qprt Rab8a Rbms3
Rbpms2 Ret Rida Ripk3 Rnase4 Sardh Scgb3a1 Sdc2 Serpina11 Serpini2 Shcbp1 Shd Shroom1 Slain2 Slc10a1 Slc10a4 Slc17a2 Slc17a8 Slc18a2 Slc25a24 Slc46a2 Slc4a9 Slc6a12 Slc6a16 Slc6a3
SLCO1B3 Sncaip Sncg Spag1 Spata19 Spats2l Spem1 Spn Spsb2 Styxl1 Sv2c Sytl4 Taar5 Tacr3 Teddm1a Tespa1 Tfpi Tgfbr1 Thbd Timcc Tmem132c Tmem38b Tmprss11d Tnfrsf11b Tnfrsf17
Tnn Tnni3k Trp53i13 Trpc6 Ttc12 Ttc23l Ube2g2 Ugt2a3 Unc13c Ung Vars1 Vash2 Vav1 Vill Vmo1 Vwa1 Vwce Wasf3 Wdr25 Zbtb41 Zdhhc2 Zfp354a Zfp618 Zfp711 ZNF275
ZNF395

Down-regulated or lower (300):
Abtb1, Acap2, Acap3, Actr8, Adcy1, Adgrb1, Adrm1, Amt, Ankrd35, Ar, Arl16, Astn2, Atl2, Atp2b1, Baiap2, Bhlhe40, C10ORF128, C1ORF21, C20ORF194, C4ORF17, C7ORF25, C8ORF46, Ca11, Camk2b, Camkk1,
Camkk2, Cbl, Ccdc57, Cdc26, Cdca8, Cdh7, Cdk6, Cenph, Cfap52, Chst15, Chst8, CLEC18B, Clock, Cnot8, Cntn3, Cog4, Col27a1, Coro2b, Cpa3, Crim1, Cspp1, Ctcf, Ctsg, Ctu1, Cuedc1,
Cyld, Cyrib, Ddx6, Dgkd, Hrh2, Disp3, Dlg5, Dmxl1, Dnmt1, Dpp8, Dsg2, Dtwd1, Dusp18, Dusp9, Dync2i1, Eef2kmt, Ehd2, Ehmt1, Eif2ak1, Endou, Hlf, Exoc8, Fam107a, Fam81a, Fbxw7,
FCGR1A, Fgf12, Fibcd1, Fktn, Flvcr1, Fndc3b, Foxa3, Fras1, Gab3, Gabra5, Gabrb3, Gabrg3, Galnt4, Gemin7, Gins2, Glipr2, Gmeb1, Golga1, Golga2, Golga7b, Gon4l, Gpc1, Gpr35, Grm7, Gstm2,
Hcn1, Hecw1, Helz, Hif1an, Hivep2, Hivep3, Hsf1, Id2, Ift88, INS, Ints11, Ints5, Isg20l2, Itpa, Jakmip2, Kcnab1, Kcnh7, Kcnj3, Kcnk7, Kctd17, Kif21b, Klf9, Krt12, Ksr1, L3mbtl3,
Lbr, Limk1, Lipt2, Lmnb1, LOC102288414, LOC730159, Lrfn2, Lrp12, Lrp8, Lrrc4, Lrriq1, Lrrtm1, Mafb, Map2k7, Map3k5, Marchf7, Mdga2, Metap1, Mga, Morc3, Mphosph10, Msl1, Msl2, Mtmr3, Mtus2,
Myo9b, Nek3, Neto1, Nptx1, Nptx2, Npvf, Npy, Npy2r, Nrcam, Ntaq1, Nup107, Nwd1, Ogfrl1, Orc2, Otof, P3h3, Pag1, Pcdh7, Pdlim5, Pdp1, Pdss1, Phc3, Phf3, Pik3cb, Pkp2,
Plk5, Plpbp, Polr2g, Ppargc1b, Ppil1, Ppp1r15b, Ppp3ca, Pramel13, Prdm10, Prkcq, Pkd1, Prrg3, Psmd8, Ptk2b, Ptpn3, Ptprr, Pttg1ip, Qsox2, Qtrt2, Rab3ip, Ralgapb, Rapgefl1, Rbfox1, Rbmx, REG1B,
Reln, Rev3l, Rexo1, Rgs4, Rnf41, Rprm, Rps6ka2, Rrm1, Rtf1, Rtl5, Rxrg, Safb, Sec24d, Sema3a, Sema3c, Sephs2, Sergef, Setdb1, Sf3a3, Sf3b1, Sh3gl1, Shc4, Ska1, Slc17a7, Slc25a14,
Slc35f3, Slc43a3, Slc71a2, Slco1c1, Slco5a1, SLCO6A1, Sltm, Smox, Snrnp200, Snrpd1, Sorbs1, Spata22, Sphk2, Spock1, Srsf4, Srsf6, Srsf7, Ss18, Stim2, Stox2, Stxbp5, Stxbp5l, Sumo3, Tab2, Tanc2,
Tbk1, Tbp, Tctn2, Tesc, Tex28, Thrb, Thsd7b, Tiam1, Ticam2, Tm2d2, Tmem114, Tmem215, Tmem67, Tnfaip8, Tomm34, Topors, Trat1, Trim11, Trio, Trp73, Tsen34, Tubgcp2, Twist1, Ube2c, Ube4b,
Uhrf2, Usp2, Usp3, Usp36, Vegfc, Vps13b, Vps26c, Vps45, Vsig10l, Wbp11, Wdr54, Wdr82, Yipf3, Ythdc1, Ywhaz, Zbtb16, Zc3h11a, Zdhhc7, Zfp280d, Zfp451, Zfp609, Zfp771, Zfp800, Zfp804a, ZNF729
